GO term: snRNA 3'-end processing
Species: Saccharomyces cerevisiae S288C
Database: Gene Ontology annotations
Description: Any process involved in forming the mature 3' end of an snRNA molecule.
Identifier: GO:0034472
Synonyms: snRNA 3' end processing
Parent terms: is a snRNA processing; is a RNA 3'-end processing
Child terms with annotated genes: U1 snRNA 3'-end processing (6); U4 snRNA 3'-end processing (15); U5 snRNA 3'-end processing (11); U6 snRNA 3'-end processing (1)
Aspect: biological process
Evidence codes: IMP mutant phenotype

Genes annotated directly (2):
- NAB3 (Nab3p): involved in, IMP PMID:11565036
- NRD1 (Nrd1 complex RNA-binding subunit): involved in, IMP PMID:11565036

Further genes annotated to more specific terms (18):
- RNH70 (Rnh70p)
- MTR3 (exosome non-catalytic core subunit MTR3)
- PAP2 (non-canonical poly(A) polymerase PAP2)
- RRP4 (exosome non-catalytic core subunit RRP4)
- REX3 (RNA exonuclease)
- RRP6 (exosome nuclease subunit RRP6)
- RRP40 (exosome non-catalytic core subunit RRP40)
- REX2 (Rex2p)
- RRP45 (exosome non-catalytic core subunit RRP45)
- USB1 (phosphoric diester hydrolase)
- SKI6 (exosome non-catalytic core subunit SKI6)
- TRF5 (non-canonical poly(A) polymerase TRF5)
- RRP42 (exosome non-catalytic core subunit RRP42)
- LRP1 (Lrp1p)
- RRP46 (exosome non-catalytic core subunit RRP46)
- RRP43 (exosome non-catalytic core subunit RRP43)
- RNT1 (ribonuclease III)
- MTR4 (ATP-dependent RNA helicase MTR4)
